Immature B cell, Blood, Chronic lymphocytic leukemia
Homo sapiens, CellMarker 2.0

Cell Ontology: CL:0000816
Papers: IGLV3-21 * 01 is an inherited risk factor for CLL through the acquisition of a single-point mutation enabling autonomous BCR signaling. Proceedings of the National Academy of Sciences of the United States of America 2020 (PMID 32047037)
Tissue: Blood
Condition: Chronic lymphocytic leukemia

Marker genes (4):
- CD38 (CD38 molecule): experiment (PMID 32047037)
- CD40LG (CD40 ligand): experiment (PMID 32047037)
- FCER2 (Fc epsilon receptor II): reported as CD23; experiment (PMID 32047037)
- IgD: experiment (PMID 32047037)
